nicotinamide N-methyltransferase activity
Caenorhabditis elegans, Gene Ontology annotations

Catalysis of the reaction: S-adenosyl-L-methionine(1+) + nicotinamide = 1-methylnicotinamide + S-adenosyl-L-homocysteine.

Identifier: GO:0008112
Parent terms: is a N-methyltransferase activity; is a S-adenosylmethionine-dependent methyltransferase activity
Aspect: molecular function
Evidence codes: IEA electronic annotation; ISS sequence or structural similarity

Genes annotated directly (1):
- anmt-1 (Nicotinamide N-methyltransferase): enables, IEA; ISS
